spermatogenic failure 61
Danio rerio, Alliance of Genome Resources disease annotations

A spermatogenic failure that is characterized by male infertility due to nonobstructive azoospermia with complete meiotic arrest at the primary spermatocyte stage that has material basis in homozygous or compound heterozygous mutation in the STAG3 gene on chromosome 7q22.1.

Identifier: DOID:0112350
Synonyms: SPGF61
Parent terms: is a autosomal recessive disease; is a spermatogenic failure; is a azoospermia
Evidence codes: IEA electronic annotation

Associated genes (1):
- stag3 (STAG3 cohesin complex component): implicated via orthology, IEA based on STAG3 (Hsa)
